Organism: Mus musculus
Source: singleCellBase
Tissue: Embryos

Markers, PMID 31626770 (3):
- Gapth
- Ppia (peptidylprolyl isomerase A)
- Pou5f1 (POU domain, class 5, transcription factor 1)

Cell type: Ice_epi, Embryos
Papers: Generation of Blastocyst-like Structures from Mouse Embryonic and Adult Cell Cultures
